Cell type: Inh L5-6 SST FBN2, allen brain
Species: Homo sapiens
Database: Human Reference Atlas ASCT+B tables
Located in: Primary motor cortex
Organ: allen brain
References: Bakken, Trygve E et al. 2021. “Comparative Cellular Analysis of Motor Cortex in Human, Marmoset and Mouse.” Nature 598 (7879): 111–19. https://doi.org/10.1038/s41586-021-03465-8.; https://doi.org/10.1038/s41586-021-03465-8

Gene markers (2):
- HCRTR2 (hypocretin receptor 2)
- KLHL1 (kelch like family member 1)
